negative regulation of adherens junction organization
Rattus norvegicus, Gene Ontology annotations

Any process that stops, prevents or reduces the frequency, rate or extent of adherens junction organization.

Identifier: GO:1903392
Synonyms: down regulation of adherens junction assembly and maintenance; down regulation of adherens junction organisation; down regulation of adherens junction organization; down-regulation of adherens junction assembly and maintenance; down-regulation of adherens junction organisation; down-regulation of adherens junction organization
Parent terms: is a negative regulation of cellular component organization; is a regulation of adherens junction organization
Regulates: negatively regulates adherens junction organization
Aspect: biological process
Evidence codes: IEA electronic annotation; ISO sequence orthology

Genes annotated directly (2):
- Bmp6 (bone morphogenetic protein 6): involved in, IEA; ISO
- Vegfa (vascular endothelial growth factor A): involved in, ISO
